Gene list: SNU245
Species: Homo sapiens
Database: Harmonizome dataset CCLE Cell Line Gene CNV Profiles
Description: cell line derived from biliary_tract (Cancer Cell Line Encyclopedia)
Set type: cell line
Association: gene-cell line associations by copy number variation of gene across cell lines
Measurement: copy number variation by microarray

High copy number (187):
ETFRF1 IRAG2 DNAI7 SLCO1A2 KRAS IAPP SLCO1B1 PLEKHA5 SLCO1B7 ETNK1 KCNK12 MIR559 EPCAM MSH2 SLCO1C1 LOC100506393 SLCO1B3 PDE3A AEBP2 MIR920 SOX6 MSR1 C22orf42 LOC100506474 GPR39
LINC00477 SOX5 LINC02909 LACTB2 TRAM1 LOC286190 XKR9 HJURP MSL3B UGT1A1 LOC100286922 FGF20 C2CD5 CNOT7 ZDHHC2 MICU3 AMY2A FOXB1 MTMR8 EMB SCGB2A1 SCGB1D1 INCENP TEAD1 MICAL2
DNAJB3P UGT1A3 TRPM8 SCGB1D2 ALK PARVA UGT1A9 UGT1A5 UGT1A6 UGT1A10 UGT1A4 UGT1A7 UGT1A8 APC FTH1 BEST1 RAB3IL1 SCGB1D4 ADAMTS2 FADS3 SCGB1A1 COPB1 PSMA1 CALCB ANXA2
SCGB2A2 BCAT1 DAGLA MYRF-AS1 MYRF INSC FADS2 MIR1908 MIR611 FEN1 TMEM258 FADS1 CALCA CYP2R1 PDE3B RSL24D1 PTH CLU CCDC25 MIR3622A MIR3622B MIR628 PIERCE2 DNAAF4 ZDHHC11
RRAS2 ITGAX ITGAM BCKDK PYDC1 FUS PYCARD PRSS8 KAT8 PRSS36 TRIM72 PIGB BDNF CCPG1 PRSS53 ZNF646 ZNF668 VKORC1 DNAAF4-CCPG1 BTBD10 BMAL1 SPON1 FAR1 GATA4 STX4
RAB27A DEFB134 NEIL2 CTSB MIR4519 CTF1 MIR762 FBXL19-AS1 FBXL19 BCL7C ORAI3 DEFB135 FDFT1 DEFB136 STX1B HSD3B7 SETD1A ASRGL1 LINC00208 LIN7C BDNF-AS CEL CCDC34 LGR4 RPL23AP7
LINC00958 RASSF10 BBOX1 FIBIN MORC4 MIR548AE2 LOC340357 SLC6A10P DLC1 GPR180 LPA C8orf48 ST7-AS1 ST7-OT4 CAPZA2 TUSC3 DCT TGDS SOX21 ST7 C2orf66 CCDC150 LOC100130452 MIR4471 GTF3C3
MIR383 MET MIR3926-1 MIR3926-2 LONRF1 HECW2 LOC729732 SPATA31A6 TP53BP2 CAPN8 TRMT9B CAPN2

Low copy number (616):
DEFA4, OTUB1, DEFA5, CORO2B, IGFBP7, TDH, SLC35G5, CLDN23, PPP1R3B, MIR4660, ERI1, LOC100287015, MIR4659B, MIR4659A, GS1-24F4.2, DEFB1, OR4F21, MIR598, MIR1322, MS4A1, MIR124-1, MIR597, MIR124-1HG, AGPAT5, TNKS,
SOX7, C8orf74, FAM66E, DAB1, FAM167A-AS1, MTMR9, PRAG1, LOC157273, DEFA6, XKR5, MFHAS1, PRR5L, DGKG, MIAT, MOCOS, PTGER4P2-CDK2AP2P2, PRSS55, JAKMIP3, KBTBD11, BLK, PINX1, TMPRSS11E, GTF2A1L, STON1-GTF2A1L, LOC286083,
TDRP, CLN8, MIR596, DEFA3, LOC441454, ANGPT2, XKR6, FBXO25, SWT1, FAM86B3P, DLGAP2, ZNF596, RP1L1, CELF2, ARHGEF10, DEFA10P, OCLN, KCNQ5, EYS, ADAM12, CCNE1, RPL23AP53, MCPH1, IFI30, PIK3R2,
KRT16P2, JUND, MIR3188, MIR3189, GDF15, LRRC25, PGPEP1, LSM4, SNORA68, MAP1S, JAK3, RPL18A, UNC13A, SIN3B, F2RL3, RABGAP1L, OCEL1, NR2F6, MRPL34, DDA1, GTPBP3, USE1, ANO8, USHBP1, BABAM1,
ABHD8, ANKLE1, MVB12A, BST2, PLVAP, NXNL1, KCNN1, PGLS, SLC27A1, ARRDC2, TPSG1, IL12RB1, TEKTL1, CASP14, SLC1A6, WIZ, MIR1470, PGLYRP2, RASAL3, CHODL, MPV17L2, RPS6KA2, OR7C1, OR7A10, OR7A5,
ZNF333, OR7A17, OR7C2, IQCN, LOC729966, ISYNA1, SSBP4, INSL3, B3GNT3, NIBAN3, FCHO1, ERICH1, DEFA1B, DEFA1, DEFT1P, DEFT1P2, TMCO2, RLF, HAUS8, CAP1, CYP4F3, CYP4F22, TMEM221, CCDC124, DMAP1,
OR10H5, OR10H3, CYP4F24P, CHERP, C19orf44, MAST3, SLC5A5, NOTCH3, OR10H4, LINC00661, LINC00905, OR1I1, SYDE1, HACL2, RAB3A, GUCA2B, TMEM53, KIF2C, MIR639, DNAJB1, OR10H1, UCA1, HOMER3, DDX49, COPE,
COMP, PPIH, ELOVL1, MPL, MED8, CDC20, HYI, UROD, DNASE2, COLGALT1, JUNB, RTBDN, RNASEH2A, PRDX2, MAST1, REX1BD, UBA52, TMEM59L, FKBP8, KXD1, SMIM7, CRLF1, ELL, PPT1, ZMPSTE24,
COL9A2, TIE1, C1orf210, TMEM125, CFAP144, EBNA1BP2, CFAP57, CYP4F8, SLC6A9, CCDC24, MIR5584, SNORD41, CALR3, HOOK2, BEST2, GET3, TRIR, FAM32A, RAB8A, CIB3, HSH2D, SYCE2, GCDH, KLF1, EPHX3,
BRD4, SNORD38B, SNORD38A, RPS8, SNORD46, SNORD55, PPCS, ZMYND12, PALM3, PODNL1, DCAF15, IL27RA, RLN3, CC2D1A, BRME1, GUCA2A, NDUFB7, CLEC17A, MFSD2A, HECTD3, KLHL26, CRTC1, SZT2, PDE4C, STX10,
IER2, NACC1, TRMT1, LYL1, PRKAA2, NWD1, GDF1, CERS1, CPAMD8, SUGP2, EDN2, FBXW9, DHPS, WDR83OS, MAN2B1, WDR83, TPM4, NDUFS5, TNPO2, CITED4, KLF2, RAD23A, GADD45GIP1, DAND5, FARSA,
CALR, RFXANK, NR2C2AP, HAPLN4, TM6SF2, NCAN, GIPC1, PTGER1, LINC01144, CCDC163, AKR1A1, PRDX1, MMACHC, MUTYH, TOE1, HPDL, EIF2B3, PLK3, BEST4, DYNLT4, BTBD19, ADGRE5, DDX39A, ZFP69B, ZNF684,
CTPS1, SLFNL1, SLFNL1-AS1, SCMH1, ARMH1, EPS15L1, TMEM161A, KLF17, SKINT1L, ADGRL1, ASF1B, LOC100507373, RFX1, LOC113230, SAMD1, PRKACA, MIR24-2, MIR27A, MIR181D, MIR23AHG, MIR181C, NANOS3, MIR23A, MRI1, C19orf53,
YJU2B, ZSWIM4, MEF2B, ADGRE3, ADGRE2, CACNA1A, HEYL, SNORA55, BMP8A, SVBP, ERMAP, LOC100129924, C1orf50, YBX1, CLDN19, P3H1, MYCL, TRIT1, B4GALT2, C8B, TMEM38A, MYO9B, ZNF564, BORCS8, BORCS8-MEF2B,
MACF1, CACNA1H, DLEU2L, ZNF791, AP1M1, PLPP3, PKN1, SMAP2, ARTN, MIR30E, MIR30C1, NFYC-AS1, KCNQ4, ATP6V0B, ARMC6, CCDC30, AKAP8, KNCN, MKNK1-AS1, TECR, KDM4A-AS1, KDM4A, L1TD1, CCDC17, NASP,
PABPC4, ZNF691, USP17L3, PPIE, UPF1, DNALI1, RSPO1, GNL2, EPHA10, CDCA8, AIRIM, NFIX, ZNF442, ZNF799, FYB2, SNIP1, MIR5581, MEAF6, RPS15AP10, EXO5, TMEM69, GPBP1L1, KLHL27, ALG6, FOXD3,
ZNF709, USP1, OR10H2, IRF8, YRDC, C1orf122, MTF1, MANEAL, RHBDL2, NDUFA13, TSSK6, CILP2, YJEFN3, SUGP1, PTCH2, DPH2, RIMS3, SLC25A42, AKAP8L, ATPAF1, EFCAB14-AS1, MKNK1, MOB3C, TEX38, NT5C1A,
PPIEL, USP17L8, ZNF433, ZNF763, C8A, ZNF491, ZNF440, NSUN4, FAAH, UQCRH, TSPAN1, LRRC41, POMGNT1, LURAP1, MIR4794, FAM167A, ZFP69, ANGPTL3, ATG4C, ITGB3BP, FHL3, UTP11, POU3F1, INPP5B, SF3A3,
DCC, MAU2, DMBX1, NFYC, ST3GAL3, SLC5A9, SLC2A1-DT, BMP8B, ZNF682, ZSWIM5, ZNF563, HPCAL4, ZNF833P, ZNF823, ZNF439, ZNF441, RAD54L, IPO13, ZC3H12A, DLGAP3, USP25, GJA9, RRAGC, MYCBP, GJA9-MYCBP,
CYP4Z2P, CYP4B1, CYP4A11, TAL1, PDZK1IP1, CYP4Z1, EFCAB7, PGM1, LINC01343, MIR3659, LPAR2, GMIP, PBX4, FOXD2, FOXE3, FOXD2-AS1, CMPK1, TESK2, SERBP1, DEPDC1, RPE65, SLC2A1, PTPRF, OXCT2, IL12RB2,
LOC100507634, TMEM61, MIR4426, MIR4422, ZNF20, ZNF627, LOC100134317, ZNF878, ZNF69, TM2D1, MIR3671, MIR101-1, LITATS1, ADPRS, COL8A2, DOCK7, LINC00663, EFCAB14, LINC00853, CYP4A22, MIR1262, DMRTA2, ZMYM1, ALAS2, VCF2,
PAGE2, PAGE5, ORC1, CC2D1B, PRPF38A, BTF3L4, KTI12, ZFYVE9, PAGE3, ERI3, ATP13A1, ZNF101, LINC00466, MAST2, CYP4F11, SFPQ, RNF220, INSL5, MIR3117, IL23R, COA7, ACP5, ZNF253, TUT4, GPX7,
SHISAL2A, C1orf216, GJB3, GJA4, GJB5, GJB4, BSND, CLSPN, ZNF625, ZNF788P, ZNF44, ZNF136, ZNF625-ZNF20, FAM151A, ZNF700, SMIM12, NCDN, MIR4255, ZMYM6, MIR761, TEKT2, ZNF443, ANKRD13C-DT, CTH, TRO,
SNORA11, PFKFB1, PAGE2B, TXNDC12, RAB3B, SLC35E1, CPT2, CYP2J2, CZIB, MAGOH, ZNF653, MIR4322, EIF3G, S1PR2, DNMT1, ODAD3, ECSIT, CNN1, ELOF1, ELAVL3, PRKCSH, SNORD105B, SNORD105, P2RY11, SHFL,
RGL3, SWSAP1, EPOR, GADD45A, DIRAS3, RNF11, DNAI4, DYNLT5, ECHDC2, ZYG11A, C1orf141, MAP7D1, TTC39A, CSF3R, MRPS15, OSCP1
